Phenotype: Absent frontal sinuses
Species: Homo sapiens
Database: Human Phenotype Ontology gene annotations
Description: Aplasia of frontal sinus.
Identifier: HP:0002688
Synonyms: Absence of frontal sinuses; Absent frontal sinus; Missing frontal sinus
Parent terms: is a Aplasia/Hypoplasia of the frontal sinuses

Genes with this phenotype in their diseases (8):
- CTSK (cathepsin K): pycnodysostosis (OMIM:265800)
- FLNA (filamin A): frontometaphyseal dysplasia 1 (OMIM:305620, 6/11); otopalatodigital syndrome type 1 (OMIM:311300)
- NOTCH2 (notch receptor 2): acroosteolysis dominant type (OMIM:102500); Hajdu-Cheney syndrome (ORPHA:955, frequent)
- COL11A1 (collagen type XI alpha 1 chain): Marshall syndrome (OMIM:154780)
- RUNX2 (RUNX family transcription factor 2): cleidocranial dysplasia 1 (OMIM:119600)
- TRIM37 (tripartite motif containing 37): mulibrey nanism (OMIM:253250, 14/42)
- ATRX (ATRX chromatin remodeler): alpha-thalassemia/impaired intellectual development syndrome, X-linked (OMIM:301040)
- DNAI1 (dynein axonemal intermediate chain 1): primary ciliary dyskinesia 1 (OMIM:244400)
